# GO0004668 protein arginine deiminase activity

Organism: Mus musculus
Source: miEAA, miRWalk GO mature

microRNAs (5):
- mmu-miR-15a-5p
- mmu-miR-324-3p
- mmu-miR-340-5p
- mmu-miR-7b-5p
- mmu-miR-9-5p
